Gene list: mir155
Organism: Homo sapiens
Source: Harmonizome dataset GeneRIF Biological Term Annotations
Set type: biological term
Association: gene-biological term associations from literature-supported statements describing functions of genes
Measurement: association by literature curation

Genes (96):
RHEB, FOXO3, MIR130A, MME, RAD51, STAT3, SPI1, CDKN1B, GABRA1, MYD88, TERF1, TNF, BCL6, AGER, MIR503, RNF123, CD40LG, MIR16-1, CCND1, NOS3, CD209, MIR142, MIR143, JARID2, HIF1A,
SMAD2, FAS, CTNNB1, APC, JUN, MAPK1, E2F2, LIFR, FOS, RELA, MIR150, PDCD4, CSNK1A1, APAF1, MIR148A, MIR182, HK2, MIR145, STK11, CXCL8, MIR17, MIR195, MIR146B, IFNG, MIR210,
MIR326, MIR203A, TP53INP1, SOCS1, AGTR1, MIR222, MIRLET7I, MIR132, MIR93, MIR200B, MIR155, BCL2, MIR9-1, PTEN, MIR564, INPP5D, AICDA, FOXP3, FADD, ALK, MIR31, KDM3A, CD4, MIR323A, MIR155HG,
SKI, MIR19A, CYP3A4, ADAMTS13, CLDN1, RIPK1, ETS2, S100P, MIR21, MIR200A, TP53, TP63, MIR221, MAPK3, CASP3, MIR200C, NFKB1, MIR146A, BACH1, MIR34A, EZH2
